urinary system
Homo sapiens, Harmonizome dataset TISSUES Text-mining Tissue Protein Expression Evidence Scores

The organs and passageways concerned with the production and excretion of urine, including the kidneys, ureters, urinary bladder, and urethra. (BRENDA Tissue and Enzyme Source Ontology, BTO_0003092)

Set type: tissue
Association: protein-tissue associations from automated text-mining of biomedical literature
Measurement: association by text-mining

Genes (1643):
REN, ALB, ACE, PTH, DNAH8, AQP2, INS, CST3, NPHS1, TGFB1, NPPA, SOD2, LRSAM1, FBXL20, LCN2, CD79A, AVP, CAT, FN1, ALPL, ALPP, ALPG, CABIN1, GPX1, GPX4,
GPX5, LRP2, B2M, NPHS2, FGF23, GSTA1, GSTA3, GSTA4, AGT, GSTA2, WT1, PKD1, KNG1, NR3C2, HAVCR1, GOT2, DECR1, GGT1, KCNJ1, SLC22A6, UMOD, EDN1, KL, MGAM, CCN2,
TNF, SLC22A8, GOT1, CDH1, IGF1, CASP3, CCL2, CALCA, NOS3, AKT1, ABCB1, SYNPO, MTOR, LYZ, ACE2, SRC, MME, GSR, TP53, ADCY2, VDR, TJP1, GLB1, AKR1B1, PAX2,
MPV17, PKD2, PCNA, IL1B, CUBN, CD4, HLA-A, DAO, TF, CASR, WNK4, CD2AP, HMOX1, HLA-C, IL6, GLS, TRPV5, PKD1P6, SPP1, ICAM1, PTGS2, SGK1, CYP27B1, EDNRA, JUN,
ACP3, CRP, AQP1, KYAT1, AVPR2, GLS2, AGTR1, HSPA4, PTHLH, EDA, LAP3, SLC12A3, FTH1, THY1, HSD11B2, CSN1S1, NR3C1, SLC12A1, ATP11A, MPO, GCG, CYP2B6, AQP3, BMP7, AGXT,
F2, FTL, SERPINE1, SLC26A4, CALM3, ST8SIA2, CALM2, CALM1, CLCN5, CHRM3, EPO, STX2, TSC2, PLG, SMAD2, NPR1, BAX, PLA2G1B, CLCNKB, COL4A3, DPP4, PKHD1, ACTN4, GUCY2C, ALAD,
SCNN1G, PPARG, OPTN, ATP6AP2, UGT1A9, MMP2, ANPEP, FBP1, GUSB, GLA, SST, ADM, ABCC2, RNASEH2A, ACTG1, WNK1, AR, SCNN1A, EGFR, ACTB, NHERF1, HNF1B, UGT1A1, PDGFB, CD44,
SLC34A1, CLDN16, PRTN3, TAC1, GATM, NOX4, PPARA, RAC1, SLC9A3, MB, SLC22A2, RAC3, UGT1A8, PPIG, OCRL, SLC3A1, CD68, HRAS, SMAD3, TALDO1, UGT1A4, RARA, CYLD, G6PC1, ODC1,
UGT1A10, PDXP, CDC42, UGT1A7, SLC35A2, CFTR, KLK3, VWF, POMC, TRPC6, STX1A, VHL, UGT1A5, TLR4, FOS, CALB1, FURIN, SLC4A4, ABCG2, G6PD, MMP9, VEGFA, TSPO, F3, GAPDH,
ABCC4, KRT7, DPEP1, EZR, TIMP1, NEDD4L, ESR1, MET, SLC14A2, ENO2, CYP1A1, IL2, ZNF135, IFNA1, CTSB, HIF1A, CLCNKA, CYP3A4, CA2, SMAD7, UGT1A3, KIRREL1, CAV1, SLC22A1, TRPM6,
GDNF, BSND, F8, SCNN1B, GGT2P, KLK1, IL18, HSP90AA1, DNTT, VCAM1, SLC22A12, NT5E, LEP, ENPEP, C3, HGF, CTSD, GSTM2, CYP2E1, OCLN, TRPV1, SLC5A4, PLEK, FGF1, IL2RA,
CDKN2A, COL4A5, PDPN, FGF2, STAT3, TRPV6, TTR, PKM, JAK2, FLCN, SLC7A9, INSR, SLC2A9, ANXA7, CFH, AHR, SLC47A1, NPPC, TLR2, AMBP, ANK1, NPR3, EMP1, APOL1, PIGR,
ABHD14A, KRT20, SIX2, ABCC3, PTGS1, DDC, SERPINC1, HSD11B1, APOE, EPHX2, CCND1, KCNMA1, TAP1, HBA2, CD34, AQP4, PRCC, TFE3, LPA, NPY, RGN, ERVW-1, SORD, HLA-B, RHBG,
NFAT5, PKLR, SYCN, B3GAT2, PRL, ANXA5, PLAU, SLC2A2, ADRA1A, EPOR, ADRA1B, HNF1A, HK1, TIMP2, KCNQ1, PLAT, ACHE, CD46, NOS2, MAPK8, PAX8, PTPN11, HAMP, HBA1, KRAS,
LGALS7, CTSS, ATP4A, SALL1, HBEGF, SLCO1B1, TRPV4, TSC1, VCL, PIK3C2A, CYP11B2, ARRB2, ADA, CASK, STC1, DDO, STK10, NGF, CLDN7, TFRC, ABCC8, ATP12A, OSGEP, SERPINB7, RHCG,
UGT1A6, UGT2B7, ADRA1D, THBD, SLC22A11, TREH, MYH9, PDZK1, LDLR, TRIAP1, HNF4A, EYA1, BGLAP, CXCL8, IGFBP3, SDC2, TBK1, FAH, COL4A4, CP, NPHP1, GHR, CYP1A2, PARP1, GJA1,
ILK, HSPA8, KCNJ11, IGF2, MAPK3, POR, SLC5A2, GUK1, SLC34A3, PC, RET, IL10, CD55, NHERF2, GSS, EGR1, CASP8, CDKN1A, TH, UPK3A, PTPRO, IGFBP1, ZHX2, ADRB2, LATS1,
CR1, UTS2, ITGA2, LGALS4, BDKRB2, ATP6V1B1, CLDN1, CLTRN, ABCC1, FGD1, GNAQ, PHEX, PLA2R1, ABO, SLC8A1, CREB1, MIOX, FOXP3, AAAS, ERBB2, BCL2L1, FASLG, MDH1, ADRA2B, SUCLG2,
SLC2A1, SERPINA4, ACMSD, CASP9, MDH2, MMD, ERAS, TXN, EDN3, CDH16, GRB2, DCN, BCHE, FH, AOC3, MAPK14, SMUG1, NPPB, STAT1, MGP, SLC4A1, SEBOX, FDX1, SYP, MYD88,
CYP4A11, DNM2, IL1A, CYCS, GPX3, KCNE1, AKR1A1, SELP, SDF4, HMGB1, APOA1, PTGIR, P2RY2, NFKBIA, CA9, LCAT, NID1, CTSL, TICAM2, SLC6A19, RENBP, PIGA, EIF2AK3, CDSN, CFP,
GRK2, THBS1, FRY, NQO1, MSN, RHO, SLC22A9, KLHL3, MX1, HPGD, CARD17P, CTSA, RDX, NPS, OGDH, APOB, NEDD4, CTNS, FOLH1, CYB5A, DIO1, CALCR, CLEC3B, FLT1, ACKR1,
PDE5A, S100A4, HSD17B6, HPGDS, M6PR, STING1, SMARCB1, PTH1R, CXCL10, AFP, SELENOS, PRKN, MEP1A, MEP1B, ARSA, LCK, ADRB1, CYP2D6, INVS, AGER, TACR2, AQP7, VIP, NOS1, SAA1,
SLC13A3, GLUL, PTPN3, ENGASE, NF1, ARRB1, PXN, SP1, NFE2L2, CD59, TNFRSF1A, GC, PTGDS, LGALS3, TGFBR2, CHGA, NOTCH1, HLA-E, MLX, C5AR1, CDK2, KCNJ10, COMT, TJP2, SCARB1,
IGHV3-30, HOXB7, PGF, SPG7, PTGER4, PRSS8, LAMB2, DDIT3, LY96, PTPA, CANX, SRMS, PTPN12, CA4, TFEC, CALCRL, CYP2J2, RAMP3, LOX, NLE1, HPR, PTPRD, ASS1, SLC11A2, MATN3,
APRT, CD40LG, ADRA2A, CRYZ, PREP, TLR3, MECOM, FXYD2, XDH, CCR5, ARF6, SLC9A2, RAMP2, ACKR5, SLC9A1, ALPI, RCHY1, SLC49A4, SLC10A2, TINAG, PTEN, S100G, HMGCR, FGFR1, FDXR,
MICA, MRPS7, TNC, PGC, MGAT5, MMEL1, BCL2, ANXA2, HP, PDE4A, SLC26A6, CYBA, EDNRB, TGOLN2, ELANE, AQP11, CS, KLF10, BCKDHB, GRP, CCR2, SIRT1, BMP4, SLC26A1, SLC6A7,
CBS, TSHR, BGN, LAMP2, SEPSECS, FYN, SLCO4A1, SLC34A2, MN1, SERPINB1, TST, IFNA2, DCPS, SLC26A7, LMX1B, SLCO1C1, AQP6, RAB11A, LPL, ABCC6, CYP24A1, PRLR, ADAMTS13, AHSG, STAR,
OPRM1, NR1H4, NCAM1, GNRH1, IRX2-DT, GAST, KCNJ16, IL4I1, H3-3B, H3-3A, APOM, GSN, SRY, TG, TNFSF13B, PIGN, PDGFRB, GNA11, H3-7, RAC2, GNA15, EPHX1, CYS1, CTH, SLC6A1,
KCNJ2, IDH2, OPLAH, ABCA1, SMPD1, DCLK3, SLC13A1, PAH, KCNJ8, CYP2D7, DLL1, GP2, NPTXR, BDKRB1, IAPP, AP1M2, TPMT, SLC22A10, SELE, SLC1A5, SLCO1B3, NOX1, KCNJ3, CYP20A1, CTNNB1,
CD40, GATA3, PGR, TGFBR1, CGN, TRPC3, SLC9A5, DCT, CBL, MBTPS1, RAB1B, HSP90B1, ADORA1, IGF2R, COL4A1, PLD2, YBX1, AMACR, CYP3A5, IRS1, CDKN1B, TRPC5, MIR192, TLR9, SMAD4,
CAV2, PRB3, P2RX1, RAF1, B3GAT1, FGFR2, SHH, GNAS, NEK8, SLCO2B1, OAT, HAO2, MAPK1, P2RX7, IGF1R, SLC9A9, HDAC9, CDK4, ARHGEF12, RRBP1, GYPC, MPST, NPHP4, SERPINB6, CALR,
TACR1, CFHR5, KEL, PLCE1, LHCGR, ATP6V0A4, RAMP1, SLC26A2, IRF3, TRPC1, ASL, SULT1A1, MMP7, FCGRT, PIDD1, MIF, SLC9A6, ARF3, SLC7A7, KAT5, UPK2, TRPM7, DNASE1, PRDX5, NFIX,
APP, PKN1, SHPK, PRKCSH, AMD1, ATP7A, DBH, CXCL1, ADD1, ANGPT1, CCL13, KYNU, OTC, CTLA4, GHRL, BIRC5, EIF4EBP1, TBXAS1, NFIC, CBLIF, MMUT, F5, LAMP1, CRK, CCK,
CMA1, MAOA, HEXA, WNT11, CYP21A2, OFD1, CHKA, EEA1, CDH2, PTPRU, GSK3B, CTSH, TRPA1, MUC1, UBE2S, MDK, PROS1, SLCO1A2, SLC10A1, CYP1B1, PARD6A, CYP2C9, CLDN19, P2RX2, SLC23A1,
GZMB, ARF1, CNTN1, LTF, MAOB, ESR2, CYGB, FOXD2, IGFBP2, RAP2B, NPHP3, ATP1B1, CDH6, P2RX3, HPSE, TAT, HAS1, CCL5, SPHK1, TGFB2, DUOX1, HBB, ACOX1, IL4, DAG1,
SCARB2, SSTR2, CITED1, F2RL1, PDGFA, GLO1, EEF2, RDH11, GCLC, RXRA, SP6, SLC20A2, HADHA, CA14, DHFR, SAR1A, PLA2G4A, SULT1A4, SLC3A2, ACO2, CXCL12, NFIA, GRK4, PTPN1, IDUA,
UTS2R, RPS6KB1, KCNJ12, CLDN4, SLCO4C1, NR1I2, PER2, HNMT, ADCY6, PER1, GLP1R, NECTIN1, TNFSF10, PFKM, PSMC6, PODXL, LEPR, IFNB1, WNT9B, EIF2S1, ANG, TFPI, CTSC, HLA-DRB1, NSF,
SLC22A3, SH2D3A, NAPSA, KDR, REL, SERPINA5, MMP14, TLR1, RIGI, SLC2A6, SLC4A8, PTGES, HBD, PCLAF, GCGR, TRH, DSP, RAB8A, LDHA, KCNA5, AQP5, HADHB, CA12, SLC22A7, NTS,
SLC14A1, SLC13A2, IFT88, CSF2, GRM1, THPO, SCN4A, FSHR, AIRE, NTN1, SLC15A2, NGFR, GSTP1, CYP4A22, NOTCH2, MMP1, UPK1A, CLU, FCGR2A, SLC29A1, DUOX2, DDAH1, LPO, CYP4B1, ADCYAP1,
POLI, TRAF3, SRPRA, PRF1, NLRP12, HPX, TBXA2R, F9, FUT3, KRT8, TUBA1A, CCKBR, SIX1, AP2M1, COX5A, CD36, HSPD1, FUT4, LYVE1, SERPINH1, TERF2, PI3, PLCG1, SERPINA6, SOCS3,
RARS1, HSD3B1, JAG1, AGTRAP, SAA2, NOTCH2NLA, GSTM1, AMY2A, CSK, GNRHR, AOX1, FHIT, HLA-DRB4, CYP2A6, SLC47A2, CXCR2, NPEPPS, CLDN14, MTR, RCCD1, ALK, HAO1, SH2D3C, INPP5A, RB1,
SCN5A, GUCA2B, TLR7, LRPAP1, GRIN2A, NTSR1, ATP2B4, DES, GBA1, INSRR, ADRA2C, TNFRSF1B, MYC, EPHB2, DDX21, SLC39A8, ANGPT2, CYP4F3, PYGB, NKX2-1, PYGL, MKS1, ECE1, NLRP3, MAP2K4,
NRAS, ADAM10, CREG1, PROM1, NFIB, MDM2, CYP11B1, BBOX1, SERPINF2, CLDN8, SLC26A3, ACTA1, DDOST, MAPK9, MAPT, PYGM, SAT1, SREBF1, CDIPT, CD24, PTPRC, PYY, HSF1, EPB41, TYR,
TLR5, PRRC2A, MAP2K3, NCOA1, SGK3, JAK3, MAP3K12, MEPE, TRIM37, LMAN1, GFAP, MLANA, SLC22A13, IL1RN, ATP7B, CCL3, SPARC, NR1I3, NES, FLG, MAP4, CLEC2B, INPP5E, GCK, HPRT1,
APCS, CUL3, COL1A2, DICER1, RNASE1, SLC28A1, KCNA1, PLD1, SLC12A2, MYLK, SLK, CXCR3, CFB, RAPGEF1, ITGAM, ALAS1, PRKD3, CA3, HTR3A, ARSH, MIR21, MLH1, CD9, SEMA3A, RGS4,
ISG15, LPP, STX3, CCR1, APAF1, PVALB, FUT2, WNK3, GH1, RBP1, CD86, CD99, F2R, MST1, ITGB3, TRPC4, RELA, HEXB, GGT7, TSG101, ADAM17, MAP2, TXNIP, PPARD, CXCL9,
ETS1, KIRREL2, PGRMC1, FGF7, NRP1, DMBT1, SCGB1A1, CARS1, TNS2, KRT18, NDUFAB1, ETV4, MCM8, RICTOR, MTHFR, HEXD, PRKD1, CHPF, TRAF6, WTIP, BEST1, SLC2A5, LYN, LIG3, ADSL,
CD19, DEFB1, TNFRSF12A, GGT6, VIM, MYO6, SYK, TDO2, GP5, RALA, GJA5, XPNPEP2, CRYAB, LGALS1, KLKB1, GGTLC1, ATP2C1, B3GALNT1, RAB5A, OXTR, PCK2, PBRM1, HLA-G, HMBS, F7,
PTER, OGG1, PSEN1, PAK1, SOD3, MBL2, FES, SIK1, FKBP4, ITGB1, P4HB, UBE2H, CDKN1C, GPI, PPARGC1B, CALB2, CA6, SMURF2, CRAT, MSH2, ARNT, FADD, ITPR3, GCNT1, DLG1,
GGT5, MBP, TGFB3, CMIP, MARK2, EPS15, KMO, CAST, COL18A1, MOGS, OXCT1, ARNT2, TMEM67, NOCT, TLK2, ACP2, MT2A, PDGFD, CEP290, EWSR1, TSKU, IVL, COG2, DAB2, EDN2,
HBE1, NUCLEOLIN, SHMT1, GAD2, KMT2A, ZNF77, ATF3, GAL, AHCY, NAGA, CD80, SLC6A20, TCF3, PPP1R12A, IGLL1, GSTT1, GCNT4, PPT1, IFNG, TPM1, P2RX4, TJP3, HAAO, EGLN3, KEAP1,
PPP2CA, RGS2, RHAG, CENPV, JAK1, VASP, RBSN, SLC29A2, SUPT20H, KAT2B, CPM, PTGIS, EXOC5, IL3, TCF21, IFNA17, CNNM2, GM2A, GPT, NMU, SLC6A2, FGFR3, CXCR1, IRF1, CNR1,
ITGA4, DDR1, GCNT2, MPIG6B, ITPR1, GGH, GZMM, SLC16A2, CES1, APLNR, SSTR1, CLCN3, ASGR2, CYP4F2, CALD1, TTK, ACADM, RYR1, ERF, SLC4A9, TIMP3, FOXI1, AMPD2, SLC15A1, PCK1,
SLC26A11, APOA2, MRC1, HAND2, TYRO3, ABCB11, DPT, GATA2, BECN1, GRIN2B, KIF3A, TCN2, DLD, PRNP, BACE1, DDN, GSTT4, PAOX, SLC22A5, CAV3, SREBF2, ZEB2, FGFRL1, ASGR1, ELAVL1,
SULT1A3, FCGR1A, SOCS2, HSPA5, CHRNA4, CSF1, CD5, TOP1, CLEC10A, TERT, PSEN2, TNS1, CXCR4, MAL, GPANK1, TXNRD1, FXYD1, PLCD1, GLUD1, HDC, LECT2, SLC5A1, SULT2A1, HAND1, GGCT,
PTS, GJB6, DCTN1, VPS33B, FST, CLDN3, ABCB4, CDK5, AGXT2, JUP, PSG5, UCP2, EEF1A1, KRT19, BCR, NCCRP1, NOD2, NAT1, ANXA1, CTRL, LCT, MCF2, FBN1, PEPD, NEK9,
FLNA, ITGB2, APOH, FXYD5, BHMT, STAB2, GALNT12, CLNS1A, IFNA21, UBE2K, SNHG12, FOLR2, XBP1, GNS, RHD, TMEM216, GRIA1, SLC6A4, CYP2R1, ARHGDIA, LEF1, ZMPSTE24, MYO5B, MX2, HRH2,
RAG1, FOXM1, QPRT, HTN3, ANK3, TNNT2, SDS, DPAGT1, SERPINB3, HAS2, CXCL2, SERPINB8, PPY, AIFM1, MAP3K5, SELL, PATJ, RRM1, IL17A, XPO1, CA1, CTNND1, CDX2, SLC26A9, TGM2,
PNMT, PTAFR, GFER, FBLL1, JADE1, TRPM8, TBP, HSPA1A, ATIC, SLC5A3, AGTR2, CYP2A13, GGACT, ADO, ESRRG, TRHR, STAT5B, MGAT4C, MIXL1, NAT2, SP100, CLEC3A, GAL3ST1, SPTB, XPNPEP3,
MTSS1, BMP2, SLC29A4, HFE, PRKG1, RBPJ, SLC5A5, SDHB, ROCK1, CREBBP, ENO1, FECH, PDGFRA, PCBD1, WNT3A, GAS6, FRAS1, RIPK1, GRPR, NHERF4, ST14, ATF4, PLA2G2A, COL4A6, TFEB,
SSTR3, GDF15, YWHAB, ESPN, KIRREL3, GHRH, CPB1, PSAP, HOXD11, APPL1, RHOB, ADK, ROCK1P1, LDHAL6A, CDK1, EIF4E, RPTOR, IGSF5, CNOT2, MMP3, CA5A, MYO1E, GAA, PON1, THRB,
ENTPD2, LHX1, MPV17L, IDO1, MYOC, HGS, ASAH2, CD151, KLRC3, DAXX, CUL5, AQP8, MNX1, NRTN, NEK1, C3AR1, CYP2C8, RPS6, PPP1R14A, AXL, WNT7B, FASN, BCAT2, YY1, SSTR5,
UGCG, IQGAP1, F10, PLA2G6, GREM1, CBR1, YME1L1, RXFP1, ALOX5, TAGLN, BSG, RASSF1, ISG20, ESM1, PPP3CA, HDAC1, FKBP1A, AOC2, FGF10, CHAT, ARPP21, ITGA2B, PCSK6, RRAS, EVL,
CPA6, EEF1A1P6, KCNK10, GALNT3, EIF4G1, IKBKB, SLC4A2, GK, DRD2, FOXP2, TNFRSF11B, AP2B1, MAP4K5, AGA, COL1A1, UGT2B4, ARHGEF1, THRA, TLCD3A, EGF, SPRY1, ITGA8, INF2, ATP6V0A1, CYP4V2,
KNTC1, SLC7A8, S100A6, ROBO2, XPNPEP1, HPN, CX3CR1, FMN1, PF4, SS18, MRPL58, ADIPOQ, ZEB1, H2AX, ACY3, VANGL2, DMD, RHCE, PTMS, PPBP, ANXA4, GLUD2, MEFV, SLC22A20P, RACK1,
GCDH, CASP7, MTDH, CRH, LAMA5, CA5B, ATF6, BBS2, CEACAM1, PRCP, DSC3, MC4R, ADM2, CISH, PRODH, ERN1, KHK, NDUFA5
